GO term: protein import into nucleus
Species: Macaca mulatta
Database: Gene Ontology annotations
Description: The directed movement of a protein from the cytoplasm to the nucleus.
Identifier: GO:0006606
Synonyms: establishment of protein localization to nucleus; protein import into cell nucleus; protein nucleus import; protein transport from cytoplasm to nucleus
Parent terms: is a intracellular protein transport; is a protein localization to nucleus; is a import into nucleus; is a establishment of protein localization to organelle
Child terms with annotated genes: NLS-bearing protein import into nucleus (10); ribosomal protein import into nucleus (2)
Aspect: biological process
Evidence codes: IBA biological aspect of ancestor; IEA electronic annotation

Genes annotated directly (3):
- NUTF2 (nuclear transport factor 2): involved in, IEA; IBA
- TNPO1 (transportin 1): involved in, IEA; IBA
- TNPO2 (transportin 2): involved in, IEA; IBA

Genes annotated directly: involved in, IBA (22):
- RPAIN (RPA interacting protein)
- IPO11 (importin 11)
- POM121C (POM121 transmembrane nucleoporin C)
- NUP88 (nucleoporin 88)
- NUP50 (nucleoporin 50)
- NUP214 (nucleoporin 214)
- FAM53C (family with sequence similarity 53 member C)
- SEC13 (SEC13 homolog, nuclear pore and COPII coat complex component)
- FAM53A (family with sequence similarity 53 member A)
- NUP107 (nucleoporin 107)
- NUP133 (nucleoporin 133)
- IPO7 (importin 7)
- FAM53B (family with sequence similarity 53 member B)
- NUP98 (nucleoporin 98 and 96 precursor)
- NUP153 (nucleoporin 153)
- NUP155 (nucleoporin 155)
- NPAP1 (nuclear pore associated protein 1)
- IPO8 (importin 8)
- NUP62 (nucleoporin 62)
- NUP93 (nucleoporin 93)
- NUP160 (nucleoporin 160)
- NUP85 (nucleoporin 85)

Genes annotated directly: involved in, IEA (34):
BCL3, KPNA7, KPNA3, PHB2, ELAVL1, E2F3, APPL2, STAT3, TMCO6, KPNA4, RANBP6, ATF2, STK4, TRAF3IP2, GPN1, SIRT6, SNUPN, IPO13, KPNA1, GPN3, TPR, NPM1, KPNA5, KPNA2, IL33,
STK3, MMP12, EIF4ENIF1, KPNA6, SQSTM1, TERT, NOTCH1, IMP3, APPL1

Genes annotated directly: involved in, IBA; IEA (11):
- IPO9 (importin 9)
- KPNB1 (karyopherin subunit beta 1)
- PTTG1IP (PTTG1 interacting protein)
- TNPO3 (transportin 3)
- NUP188 (nucleoporin 188)
- HIKESHI (heat shock protein nuclear import factor hikeshi)
- IPO4 (importin 4)
- RAN (RAN, member RAS oncogene family)
- IPO5 (importin 5)
- PRICKLE1 (prickle planar cell polarity protein 1)
- HEATR3 (HEAT repeat containing 3)

Further genes annotated to more specific terms (2):
NUP35, RANBP2
